Organism: Homo sapiens
Source: miEAA, NPInter mature

microRNAs (23):
- hsa-miR-130a-3p
- hsa-miR-130b-3p
- hsa-miR-142-3p
- hsa-miR-186-3p
- hsa-miR-190a-5p
- hsa-miR-190b-5p
- hsa-miR-19b-1-5p
- hsa-miR-205-5p
- hsa-miR-217-5p
- hsa-miR-219a-5p
- hsa-miR-23a-3p
- hsa-miR-23b-3p
- hsa-miR-23c
- hsa-miR-31-5p
- hsa-miR-382-5p
- hsa-miR-452-3p
- hsa-miR-4676-3p
- hsa-miR-4782-5p
- hsa-miR-501-3p
- hsa-miR-502-5p
- hsa-miR-5590-3p
- hsa-miR-665
- hsa-miR-892c-3p

microRNA set: RPS4Y1
